Organism: Homo sapiens
Source: Harmonizome dataset PFOCR Pathway Figure Associations 2023
Set type: pathway

Genes (30):
ANKRD2, BIRC2, DNER, ENO1, FBXW7, FLG, FOS, GAA, HEY1, IVL, JUN, LMO1, LORICRIN, MARCKSL1, MFAP2, MYC, MYH4, NID2, NOTCH1, NOTCH3, NRAP, PGAM2, PRELP, PSMD3, PTGDS,
SFRP4, TCAP, TEAD4, TP53, TTN

Gene list: PMC2808241__F7
Genomic Profiling of Messenger RNAs and MicroRNAs Reveals Potential Mechanisms of TWEAK-Induced Skeletal Muscle Wasting in Mice (Pathway Figure Optical Character Recognition, )
Study: PMC2808241
Link: https://pfocr.wikipathways.org/figures/PMC2808241__F7.html
